# Diarrhea

Organism: Homo sapiens
Source: Harmonizome dataset HuGE Navigator Gene-Phenotype Associations
Set type: phenotype
Association: gene-phenotype associations by automated GWAS curation
Measurement: genetic association by text-mining

A gastrointestinal system disease described as the condition of having frequent loose or liquid bowel movements. Acute diarrhea is a common cause of death in developing countries and the second most common cause of infant deaths worldwide. The loss of fluids through diarrhea can cause severe dehydration which is one cause of death in diarrhea sufferers. Along with water, sufferers also lose dangerous amounts of important salts, electrolytes, and other nutrients. There are at least four types of diarrhea: secretory diarrhea, osmotic diarrhea, motility-related diarrhea, and inflammatory diarrhea. (Human Disease Ontology, DOID_13250)

Genes (76):
- CYP1A2 (cytochrome P450 family 1 subfamily A member 2)
- COMT (catechol-O-methyltransferase)
- SEMA3C (semaphorin 3C)
- NR5A2 (nuclear receptor subfamily 5 group A member 2)
- XRCC3 (X-ray repair cross complementing 3)
- MVK (mevalonate kinase)
- SLCO1B1 (solute carrier organic anion transporter family member 1B1)
- IL13 (interleukin 13)
- HRAS (HRas proto-oncogene, GTPase)
- MET (MET proto-oncogene, receptor tyrosine kinase)
- MTHFR (methylenetetrahydrofolate reductase)
- CYP2C19 (cytochrome P450 family 2 subfamily C member 19)
- UGT1A (UDP glucuronosyltransferase family 1 member A complex locus)
- KLB (klotho beta)
- LPP (LIM domain containing preferred translocation partner in lipoma)
- HLA-DQA1 (major histocompatibility complex, class II, DQ alpha 1)
- EGFR (epidermal growth factor receptor)
- ABCG2 (ATP binding cassette subfamily G member 2 (JR blood group))
- PDZRN3 (PDZ domain containing ring finger 3)
- FABP6 (fatty acid binding protein 6)
- UGT1A8 (UDP glucuronosyltransferase family 1 member A8)
- HLA-DQB1 (major histocompatibility complex, class II, DQ beta 1)
- CXCL8 (C-X-C motif chemokine ligand 8)
- SLC51A (solute carrier family 51 member A)
- ABCB1 (ATP binding cassette subfamily B member 1)
- GPBAR1 (G protein-coupled bile acid receptor 1)
- KRAS (KRas proto-oncogene, GTPase)
- SLC26A3 (solute carrier family 26 member 3)
- SLC51B (SLC51 subunit beta)
- NRAS (NRAS proto-oncogene, GTPase)
- CYP7A1 (cytochrome P450 family 7 subfamily A member 1)
- LEP (leptin)
- RPL9 (ribosomal protein L9)
- ABO (ABO, alpha 1-3-N-acetylgalactosaminyltransferase and alpha 1-3-galactosyltransferase)
- CCND1 (cyclin D1)
- RETN (resistin)
- ABCC2 (ATP binding cassette subfamily C member 2)
- NR1H4 (nuclear receptor subfamily 1 group H member 4)
- UGT2B7 (UDP glucuronosyltransferase family 2 member B7)
- APOE (apolipoprotein E)
- TNF (tumor necrosis factor)
- FAAH (fatty acid amide hydrolase)
- UGT1A1 (UDP glucuronosyltransferase family 1 member A1)
- NR0B2 (nuclear receptor subfamily 0 group B member 2)
- CD14 (CD14 molecule)
- HLA-DRB1 (major histocompatibility complex, class II, DR beta 1)
- UGT1A7 (UDP glucuronosyltransferase family 1 member A7)
- UGT1A9 (UDP glucuronosyltransferase family 1 member A9)
- SLC26A2 (solute carrier family 26 member 2)
- DPYD (dihydropyrimidine dehydrogenase)
- SLC6A4 (solute carrier family 6 member 4)
- SLC10A2 (solute carrier family 10 member 2)
- ERCC2 (ERCC excision repair 2, TFIIH core complex helicase subunit)
- LTF (lactotransferrin)
- CYP3A5 (cytochrome P450 family 3 subfamily A member 5)
- CNR1 (cannabinoid receptor 1)
- MEFV (MEFV innate immunity regulator, pyrin)
- TNFSF15 (TNF superfamily member 15)
- TNFRSF11B (TNF receptor superfamily member 11b)
- IL10 (interleukin 10)
- MGLL (monoglyceride lipase)
- IL2RA (interleukin 2 receptor subunit alpha)
- CYP3A4 (cytochrome P450 family 3 subfamily A member 4)
- TYMS (thymidylate synthetase)
- TNFRSF1A (TNF receptor superfamily member 1A)
- CYP2C9 (cytochrome P450 family 2 subfamily C member 9)
- NXPH1 (neurexophilin 1)
- PLCB1 (phospholipase C beta 1)
- FGF19 (fibroblast growth factor 19)
- TPH1 (tryptophan hydroxylase 1)
- SCN5A (sodium voltage-gated channel alpha subunit 5)
- CDC42 (cell division cycle 42)
- CEACAM22P (CEA cell adhesion molecule 22, pseudogene)
- C8orf34 (chromosome 8 open reading frame 34)
- BRAF (B-Raf proto-oncogene, serine/threonine kinase)
- FGFR4 (fibroblast growth factor receptor 4)
